Organism: Escherichia coli K-12
Source: Gene Ontology annotations
Aspect: molecular function
Evidence codes: IBA biological aspect of ancestor; IDA direct assay; IEA electronic annotation

Genes annotated directly (1):
- purA: enables, IDA PMID:16981730; IDA PMID:3038024; IEA; IBA

GO term: adenylosuccinate synthase activity
Catalysis of the reaction: L-aspartate + GTP + IMP = N(6)-(1,2-dicarboxyethyl)-AMP + GDP + 3 H+ + phosphate.
Identifier: GO:0004019
Parent terms: is a ligase activity, forming carbon-nitrogen bonds
